Zfpm2 (zinc finger protein, multitype 2)
Mus musculus, TFLink, small- and large-scale evidence

Targets (3):
Lhx9 Gata4 Sox9
